regulation of hydrogen peroxide metabolic process
Gallus gallus, Gene Ontology annotations

Any process that modulates the frequency, rate or extent of the chemical reactions and pathways involving hydrogen peroxide.

Identifier: GO:0010310
Synonyms: regulation of hydrogen peroxide metabolism
Parent terms: is a regulation of reactive oxygen species metabolic process
Regulates: regulates hydrogen peroxide metabolic process
Aspect: biological process
Evidence codes: IBA biological aspect of ancestor; IEA electronic annotation

Genes annotated directly (1):
- NOXA1 (NADPH oxidase activator 1): involved in, IBA; IEA
